# food allergy

Organism: Homo sapiens
Source: Harmonizome dataset DISEASES Text-mining Gene-Disease Association Evidence Scores
Set type: disease
Association: gene-disease associations from automated text-mining of biomedical literature
Measurement: association by text-mining

A hypersensitivity reaction type I disease that is an abnormal response to a food, triggered by the body's immune system. (Human Disease Ontology, DOID_3044)

Genes (181):
PFN4 PFN1 PFN2 CSN1S1 MS4A2 SCP2 CD79A TPM1 FLG FOXP3 LALBA PVALB CD4 CD63 IL4 FAIM RNASE3 TSLP RCOR1 TIMD4 IGHE ALB ADGRG6 GATA3 ARHGAP42
LCT CSN3 HM13 LYZ EHF AKR1E2 PDC ATP12A ATP4A FAM120B ITGAE CCL11 IQGAP3 STAT6 FCER2 TGFB1 RARA CCL17 CALML5 FBXW2 PDCL NHLH2 ADSS2 PDSS1 MADCAM1
SPINK5 IL13 CD19 NELFCD LTF IL10 D2HGDH RPLP2 DOCK8 TLR4 PNMA1 OTP PPIC HRH1 TLR2 TPT1 FOXRED1 IL5 NUTM1 CCL27 HRH4 CYP11A1 CD5 LGALS9 PIGR
GPS1 KLK4 TBX21 RNASE2 PRNT NRL CD69 FCN1 CD80 TLR7 SLC5A8 EPX PTGDR2 CCL22 CLDN2 TSPO PARP14 FCER1A MIXL1 TNF FCER1G STPG1 MYLK3 AHR CD1D
TNFSF4 IMPACT YBX2 IGLV9-49 TNS1 IL7R TXN TLR9 IL2 TRPM3 RAB25 SERPINB6 TAS1R1 IGLV5-48 DCSTAMP CTLA4 ACKR1 AQP8 SERPING1 SPHK1 HLA-DPB1 LCP2 CISH SELL FAP
SYK SERPINB8 CYP20A1 NTM NFKB2 TACR3 PRDX5 TAC1 RHOA FLNC MYBPC1 CD1C MASP1 FOS RUNX3 CENPS NPSR1 TREH SFTPA1 ACADS SLC16A4 ALK SPHK2 NPS CD86
ASL OSCAR PPP1R14A SLC16A3 IFNG WDR11 MASP2 FGD1 EPGN MEGF6 HSPB8 ID2 SLC6A7 CSNK2B MYLK BET1 HLA-DRB1 IL2RA NFAT5 OR10T2 AICDA IRF4 HLA-DRB4 PTGDS HLA-DQB1
HLA-DRB5 ITGAM MAEA HLA-B PER1 HLA-DQB3
